Gene list: Endosomal scaffold complex
Species: Homo sapiens
Database: Enrichr library Jensen COMPARTMENTS
Set type: proteins located in a subcellular compartment
Resource: http://compartments.jensenlab.org/

Genes (34):
- TFEB (transcription factor EB)
- TMEM106B (transmembrane protein 106B)
- LAMP2 (lysosome associated membrane protein 2)
- LAMTOR3 (late endosomal/lysosomal adaptor, MAPK and MTOR activator 3)
- TARDBP (TAR DNA binding protein)
- APPL1 (adaptor protein, phosphotyrosine interacting with PH domain and leucine zipper 1)
- TOLLIP (toll interacting protein)
- EEA1 (early endosome antigen 1)
- BIRC2 (baculoviral IAP repeat containing 2)
- CDH5 (cadherin 5)
- LAMTOR1 (late endosomal/lysosomal adaptor, MAPK and MTOR activator 1)
- OLR1 (oxidized low density lipoprotein receptor 1)
- TOM1 (target of myb1 membrane trafficking protein)
- IL1RAP (interleukin 1 receptor accessory protein)
- PARK7 (Parkinsonism associated deglycase)
- HAX1 (HCLS1 associated protein X-1)
- SNX17 (sorting nexin 17)
- GGA3 (golgi associated, gamma adaptin ear containing, ARF binding protein 3)
- WDR83 (WD repeat domain 83)
- IARS1 (isoleucyl-tRNA synthetase 1)
- HNF4A (hepatocyte nuclear factor 4 alpha)
- LAMTOR4 (late endosomal/lysosomal adaptor, MAPK and MTOR activator 4)
- MAP2K1 (mitogen-activated protein kinase kinase 1)
- PLEK (pleckstrin)
- RAB7A (RAB7A, member RAS oncogene family)
- RALGDS (ral guanine nucleotide dissociation stimulator)
- PCK2 (phosphoenolpyruvate carboxykinase 2, mitochondrial)
- NEDD4 (NEDD4 E3 ubiquitin protein ligase)
- OCIAD1 (OCIA domain containing 1)
- ADIPOQ (adiponectin, C1Q and collagen domain containing)
- ADIPOR1 (adiponectin receptor 1)
- RAB4A (RAB4A, member RAS oncogene family)
- LAMTOR2 (late endosomal/lysosomal adaptor, MAPK and MTOR activator 2)
- ADIPOR2 (adiponectin receptor 2)
